Compound: epoprostenol
Species: Homo sapiens
Database: DrugCentral

Targets (4):
- PTGER1 (prostaglandin E receptor 1): agonist; mechanism of action; pKi 4.8; gpcr
- PTGIR (prostaglandin I2 receptor): agonist; mechanism of action; pKi 7.8; gpcr
- P2RY12 (purinergic receptor P2Y12): gpcr
- PTGER4 (prostaglandin E receptor 4): agonist; pKi 5.1; gpcr
